GO term: transaminase activity
Species: Macaca mulatta
Database: Gene Ontology annotations
Description: Catalysis of the transfer of an amino group to an acceptor, usually a 2-oxo acid.
Identifier: GO:0008483
Synonyms: aminotransferase activity
Parent terms: is a transferase activity, transferring nitrogenous groups
Child terms with annotated genes: L-ornithine transaminase activity (1); O-phospho-L-serine:2-oxoglutarate transaminase activity (1); L-kynurenine:2-oxoglutarate transaminase activity (5); 4-aminobutyrate:2-oxoglutarate transaminase activity (1); (S)-3-amino-2-methylpropionate:2-oxoglutarate transaminase activity (1); (R)-3-amino-2-methylpropionate:pyruvate transaminase activity (1); L-kynurenine:glyoxylate transaminase activity (2); L-2-aminoadipate:2-oxoglutarate transaminase activity (1); (2S)-2-aminobutanoate:2-oxoglutarate transaminase activity (1); amino acid transaminase activity (16)
Aspect: molecular function
Evidence codes: IEA electronic annotation

Genes annotated directly: enables, IEA (9):
GOT1, AADAT, GOT1L1, TAT, GOT2, GPT2, GPT, OAT, AGXT

Further genes annotated to more specific terms (10):
- ABAT (4-aminobutyrate aminotransferase)
- AGXT2 (alanine--glyoxylate aminotransferase 2)
- BCAT1 (branched chain amino acid transaminase 1)
- BCAT2 (branched chain amino acid transaminase 2)
- GFPT1 (glutamine--fructose-6-phosphate transaminase 1)
- GFPT2 (glutamine-fructose-6-phosphate transaminase 2)
- KYAT1 (kynurenine aminotransferase 1)
- KYAT3 (kynurenine aminotransferase 3)
- LOC717142
- PSAT1 (phosphoserine aminotransferase 1)
